Set: entrainment of circadian clock by photoperiod
Species: Homo sapiens
Database: Harmonizome dataset GO Biological Process Annotations 2025
Description: The synchronization of a circadian rhythm to photoperiod, the intermittent cycle of light (day) and dark (night). (Gene Ontology, GO_0043153)
Link: http://amigo.geneontology.org/amigo/term/GO:0043153
Set type: biological process
Association: gene-biological process associations from curated gene annotations
Measurement: association by literature curation

Genes (22):
- USP2 (ubiquitin specific peptidase 2)
- CRY2 (cryptochrome circadian regulator 2)
- FBXL3 (F-box and leucine rich repeat protein 3)
- TP53 (tumor protein p53)
- RBM4 (RNA binding motif protein 4)
- ID2 (inhibitor of DNA binding 2)
- PPP1CC (protein phosphatase 1 catalytic subunit gamma)
- ATOH7 (atonal bHLH transcription factor 7)
- PDE6B (phosphodiesterase 6B)
- PER3 (period circadian regulator 3)
- LOC102724428 (salt inducible kinase 1B (putative))
- RBM4B (RNA binding motif protein 4B)
- CRY1 (cryptochrome circadian regulator 1)
- PML (PML nuclear body scaffold)
- PER1 (period circadian regulator 1)
- PPP1CB (protein phosphatase 1 catalytic subunit beta)
- CRTC1 (CREB regulated transcription coactivator 1)
- BHLHE40 (basic helix-loop-helix family member e40)
- MTA1 (metastasis associated 1)
- PER2 (period circadian regulator 2)
- PPP1CA (protein phosphatase 1 catalytic subunit alpha)
- OPN5 (opsin 5)
